microRNA set: Roundabout signaling pathway (GO:0035385)
Species: Mus musculus
Database: miEAA, GO Annotations indirect mature

microRNAs (13):
mmu-miR-124-3p, mmu-miR-133a-3p, mmu-miR-148a-3p, mmu-miR-148b-3p, mmu-miR-152-3p, mmu-miR-155-5p, mmu-miR-19b-3p, mmu-miR-297a-5p, mmu-miR-301b-3p, mmu-miR-3065-5p, mmu-miR-31-5p, mmu-miR-340-5p, mmu-miR-541-5p
